Organism: Homo sapiens
Source: GTRD 20.06 (part 11 of 11)
Method: at least one ChIP-seq meta-cluster of the factor in the promoter, -1000 to +100 bp from the transcription start site

Bound genes, continued:
ZUP1, ZW10, ZWILCH, ZWINT, ZXDB, ZXDC, ZYG11A, ZYG11B, ZYX, ZZEF1, ZZZ3

Factor: TP63 (tumor protein p63)
